# ganglioside GM3 binding

Organism: Rattus norvegicus
Source: Gene Ontology annotations
Aspect: molecular function
Evidence codes: ISO sequence orthology

Binding to ganglioside GM3.

Genes annotated directly (1):
- Psap (prosaposin): enables, ISO

Identifier: GO:1905575
Parent terms: is a monocarboxylic acid binding; is a ganglioside binding
